GO term: delta(3)-delta(2)-enoyl-CoA isomerase activity
Species: Bos taurus
Database: Gene Ontology annotations
Description: Catalysis of the reactions: a (3Z)-enoyl-CoA = a 4-saturated (2E)-enoyl-CoA or a (3E)-enoyl-CoA = a 4-saturated (2E)-enoyl-CoA.
Identifier: GO:0004165
Synonyms: delta3-cis-delta2-trans-enoyl-CoA isomerase; delta3-delta2 enoyl-CoA isomerase activity
Parent terms: is a intramolecular oxidoreductase activity, transposing C=C bonds
Aspect: molecular function
Evidence codes: IBA biological aspect of ancestor; IEA electronic annotation

Genes annotated directly (4):
- ECHS1 (enoyl-CoA hydratase, short chain 1): enables, IEA
- ECI1 (enoyl-CoA delta isomerase 1): enables, IEA; IBA
- ECI2 (enoyl-CoA delta isomerase 2): enables, IEA
- EHHADH (enoyl-CoA hydratase and 3-hydroxyacyl CoA dehydrogenase): enables, IEA
